GO term: priRNA 3'-end processing
Species: Bos taurus
Database: Gene Ontology annotations
Description: The process of forming the mature 3' end of a priRNA molecule.
Identifier: GO:1990431
Synonyms: primal small RNA 3'-end processing; priRNA 3' end processing
Parent terms: is a regulatory ncRNA 3'-end processing
Aspect: biological process
Evidence codes: IBA biological aspect of ancestor

Genes annotated directly (2):
- PARN (poly(A)-specific ribonuclease): involved in, IBA
- PNLDC1 (PARN like ribonuclease domain containing exonuclease 1): involved in, IBA
